GO0006835 dicarboxylic acid transport
Mus musculus, miEAA, miRWalk GO mature

microRNAs (11):
- mmu-miR-136-5p
- mmu-miR-149-5p
- mmu-miR-15a-5p
- mmu-miR-17-5p
- mmu-miR-181a-5p
- mmu-miR-26a-5p
- mmu-miR-297a-5p
- mmu-miR-301b-3p
- mmu-miR-340-5p
- mmu-miR-7b-5p
- mmu-miR-9-5p
